GO term: protein-cysteine S-palmitoyltransferase activity
Species: Nakaseomyces glabratus CBS 138
Database: Gene Ontology annotations
Description: Catalysis of the transfer of a palmitoyl (systematic name, hexadecanoyl) group to a sulfur atom on the cysteine of a protein molecule, in the reaction hexadecanoyl-CoA + L-cysteinyl-[protein] = CoA + S-hexadecanoyl-L-cysteinyl-[protein].
Identifier: GO:0019706
Parent terms: is a palmitoyltransferase activity; is a protein-cysteine S-acyltransferase activity
Aspect: molecular function
Evidence codes: IEA electronic annotation

Genes annotated directly (2):
- CAGL0M08712g: enables, IEA
- CAGL0G08217g: enables, IEA
